Organism: Rattus norvegicus
Source: Rat Genome Database disease ontology annotations
Evidence codes: ISO sequence orthology

Genes annotated directly (8):
- Tcn2 (transcobalamin 2): ISO from CTD PMID:4627864; ISO PMID:7849710
- Amn (amnion associated transmembrane protein): ISO from ClinVar PMID:12590260 | susceptibility, ISO PMID:12590260
- Cblif (cobalamin binding intrinsic factor): ISO from ClinVar PMID:14576042
- Tln1 (talin 1): ISO from ClinVar PMID:25741868
- Cubn (cubilin): ISO from ClinVar PMID:10080186
- Slc19a2 (solute carrier family 19 member 2): ISO PMID:10391221; ISO from ClinVar PMID:23638917
- Maob (monoamine oxidase B): ISO from CTD PMID:7430361
- Dhfr (dihydrofolate reductase): ISO from CTD PMID:21310276

Further genes annotated to more specific terms (6):
- Mmadhc (metabolism of cobalamin associated D)
- Mthfd1 (methylenetetrahydrofolate dehydrogenase, cyclohydrolase and formyltetrahydrofolate synthetase 1)
- Mtr (5-methyltetrahydrofolate-homocysteine methyltransferase)
- Mtrr (5-methyltetrahydrofolate-homocysteine methyltransferase reductase)
- Per3 (period circadian regulator 3)
- Slc19a1 (solute carrier family 19 member 1)

Disease: megaloblastic anemia
A macrocytic anemia that is characterized by inhibition of DNA synthesis during red blood cell production.
Identifier: DOID:13382
Synonyms: megaloblastic anaemia; megaloblastic anemias; recessive hereditary megaloblastic anaemia 1
Parent terms: is a macrocytic anemia
Child terms with annotated genes: combined immunodeficiency and megaloblastic anemia with or without hyperhomocysteinemia (1); thiamine-responsive megaloblastic anemia syndrome (1); pernicious anemia (1); Folate-Responsive Megaloblastic Anemia (1); Megaloblastic Anemia due to Dihydrofolate Reductase Deficiency (1); Imerslund-Grasbeck Syndrome (3); Homocystinuria-Megaloblastic Anemia (4)
